# regulation of telomerase RNA localization to Cajal body

Organism: Rattus norvegicus
Source: Gene Ontology annotations
Aspect: biological process
Evidence codes: IEA electronic annotation; ISO sequence orthology

Any process that modulates the frequency, rate or extent of telomerase RNA localization to Cajal body.

Genes annotated directly (4):
- Dcp2 (decapping mRNA 2): involved in, ISO
- Dkc1 (dyskerin pseudouridine synthase 1): involved in, ISO
- Exosc10 (exosome component 10): involved in, IEA; ISO
- Parn (poly(A)-specific ribonuclease): involved in, IEA; ISO

Further genes annotated to more specific terms (3):
- Cct4 (chaperonin containing TCP1 subunit 4)
- Cct2 (chaperonin containing TCP1 subunit 2)
- Tcp1 (t-complex 1)

Identifier: GO:1904872
Parent terms: is a regulation of localization
Regulates: regulates telomerase RNA localization to Cajal body
Child terms with annotated genes: positive regulation of telomerase RNA localization to Cajal body (4)
